# GOBP_REGULATION_OF_STEROID_HORMONE_SECRETION

Organism: Mus musculus
Source: MSigDB 2026.2.Mm, GO biological process

regulation of steroid hormone secretion

Members (30):
Dab2 Agtr1a Nkx3-1 Kcnk9 Ghrl Crh C1qtnf1 Nrg1 Cry2 Galr1 Ecrg4 Agtr2 Gdf9 Mfn2 Ren1 Retn Cyp2j5 Agt Gal Bmp6 Pomc Cyp19a1 Cry1 Kdm5b Crhr1
Runx1 Ptpn11 Tspo Spp1 Tac1

Exact source: GO:2000831
